Organism: Caenorhabditis elegans
Source: WormBase development annotations

Genes expressed at this stage (1):
- ref-1 (Regulator of fusion ref-1): WBPaper00040986

Life stage: 84 min post first-cleavage Ce
The time period encompassing the 84th minute post first cleavage at 20 Centigrade with respect to Sulston's lineage tree.
Identifier: WBls:0000195
Parent terms: is a occurrent; is a C. elegans life stage occurring during blastula embryo; part of blastula embryo Ce
